histidine degradation III
Mus musculus, MouseCyc, ConsensusPathDB

Genes (6):
Uroc1, Hal, Mthfd2, Ftcd, Amdhd1, Mthfd1
